Phenotype: Microtia, third degree
Species: Homo sapiens
Database: Human Phenotype Ontology gene annotations
Description: Presence of some auricular structures, but none of these structures conform to recognized ear components.
Identifier: HP:0011267
Synonyms: Third-degree microtia
Parent terms: is a Microtia

Genes with this phenotype in their diseases (11):
- CDC45 (cell division cycle 45): Ear-patella-short stature syndrome (ORPHA:2554, very frequent)
- CDC6 (cell division cycle 6): Ear-patella-short stature syndrome (ORPHA:2554, very frequent)
- CDT1 (chromatin licensing and DNA replication factor 1): Ear-patella-short stature syndrome (ORPHA:2554, very frequent)
- FANCB (FA complementation group B): VACTERL with hydrocephalus (ORPHA:3412, occasional)
- FOXI3 (forkhead box I3): craniofacial microsomia 2 (OMIM:620444, 8/10)
- GMNN (geminin DNA replication inhibitor): Ear-patella-short stature syndrome (ORPHA:2554, very frequent)
- ORC1 (origin recognition complex subunit 1): Ear-patella-short stature syndrome (ORPHA:2554, very frequent)
- ORC4 (origin recognition complex subunit 4): Ear-patella-short stature syndrome (ORPHA:2554, very frequent)
- ORC6 (origin recognition complex subunit 6): Ear-patella-short stature syndrome (ORPHA:2554, very frequent)
- TCTN3 (tectonic family member 3): Orofaciodigital syndrome type 4 (ORPHA:2753, very frequent)
- TWIST2 (twist family bHLH transcription factor 2): ablepharon macrostomia syndrome (OMIM:200110)
